Organism: Homo sapiens
Source: DrugCentral

Targets (10):
- CCL2 (C-C motif chemokine ligand 2): pIC50 5.16; cytokine
- KCNH2 (potassium voltage-gated channel subfamily H member 2): pKi 4.6; ion channel
- MYLK (myosin light chain kinase): pKi 4.44; kinase
- PKN1 (protein kinase N1): pIC50 5.77; kinase
- PKN2 (protein kinase N2): pIC50 6.11; kinase
- PRKACA (protein kinase cAMP-activated catalytic subunit alpha): pAC50 5.81; kinase
- PRKCE (protein kinase C epsilon): pIC50 5.52; kinase
- ROCK1 (Rho associated coiled-coil containing protein kinase 1): inhibitor; mechanism of action; pKi 7; kinase
- ROCK2 (Rho associated coiled-coil containing protein kinase 2): inhibitor; mechanism of action; pKd 7.11; kinase
- RPS6KA5 (ribosomal protein S6 kinase A5): pIC50 5.3; kinase

Compound: fasudil
